Organism: Homo sapiens
Source: Enrichr library TISSUES Curated 2025
Set type: genes or proteins expressed in a tissue or cell type
Resource: https://tissues.jensenlab.org/Search

Genes (115):
ABCB5, ABCE1, ABTB2, ACOD1, ADGRE5, AIG1, ALAS1, ANKRD34B, ANXA13, ANXA2, ANXA7, ASMTL, ASPM, ATG9A, ATIC, B3GALT1, B3GALT5, BTN3A3, CACUL1, CAMLG, CARS2, CD44, CDC20, CDH17, CDK5RAP3,
CEACAM1, CLDN7, CLIC5, CLRN3, CRYBG3, CS, CTNNB1, DDOST, DEAF1, E2F3, EFR3A, EIF6, EREG, FAM156A, FAM156B, FCGRT, FOXH1, FTH1, GAPDH, GOLGA2, GSDMB, GTF2I, HEATR6, HKDC1, IGF2BP2,
INTS8, IQCB1, ITPA, KIF18A, KLHL18, KLHL24, LARP1B, MCMDC2, MCRS1, MGLL, MRPL13, MRPL49, MSL1, MYO10, NANOS2, NCF2, NDUFB9, NFKB1, NIP7, NOTUM, NOXA1, NR4A1, PAXIP1, PEX19, PGK1,
PLCL1, PTOV1, PYGB, RAN, RAP1B, RNF40, RNGTT, RPL3, RPL9, RPS15A, RPS20, RPS29, RPS3, RPS6, RPS8, RUVBL1, SDAD1, SLC11A2, SLC25A3, SLC35E1, SMAD2, SRP14, SRSF1, ST7L, SULT1A1,
SUMO1, TGM2, TICRR, TMC5, TPD52, TUBB, TYMS, UBE2S, UBE2V1, UMPS, VAV2, WWOX, ZG16, ZNF28, ZZZ3

Set: RECTAL CANCER CELL
